Organism: Homo sapiens
Source: Enrichr library BioPlanet 2019
Set type: genes taking part in a curated pathway
Resource: https://tripod.nih.gov/bioplanet/

Genes (45):
- CCR5 (C-C motif chemokine receptor 5)
- CD247 (CD247 molecule)
- CD28 (CD28 molecule)
- CD3D (CD3 delta subunit of T-cell receptor complex)
- CD3E (CD3 epsilon subunit of T-cell receptor complex)
- CD3G (CD3 gamma subunit of T-cell receptor complex)
- CD4 (CD4 molecule)
- CD80 (CD80 molecule)
- CD86 (CD86 molecule)
- CREBBP (CREB binding lysine acetyltransferase)
- CXCR3 (C-X-C motif chemokine receptor 3)
- ETV5 (ETS variant transcription factor 5)
- FOS (Fos proto-oncogene, AP-1 transcription factor subunit)
- HLA-DRA (major histocompatibility complex, class II, DR alpha)
- HLA-DRB1 (major histocompatibility complex, class II, DR beta 1)
- IFNG (interferon gamma)
- IL12A (interleukin 12A)
- IL12B (interleukin 12B)
- IL12RB1 (interleukin 12 receptor subunit beta 1)
- IL12RB2 (interleukin 12 receptor subunit beta 2)
- IL13 (interleukin 13)
- IL18 (interleukin 18)
- IL18R1 (interleukin 18 receptor 1)
- IL18RAP (interleukin 18 receptor accessory protein)
- IL2 (interleukin 2)
- IL2RA (interleukin 2 receptor subunit alpha)
- IRF1 (interferon regulatory factor 1)
- JAK2 (Janus kinase 2)
- JUN (Jun proto-oncogene, AP-1 transcription factor subunit)
- MAP2K6 (mitogen-activated protein kinase kinase 6)
- MAPK14 (mitogen-activated protein kinase 14)
- MAPK8 (mitogen-activated protein kinase 8)
- MAPK9 (mitogen-activated protein kinase 9)
- PIAS2 (protein inhibitor of activated STAT 2)
- PPP3CA (protein phosphatase 3 catalytic subunit alpha)
- PPP3CB (protein phosphatase 3 catalytic subunit beta)
- PPP3R1 (protein phosphatase 3 regulatory subunit B, alpha)
- PRF1 (perforin 1)
- STAT3 (signal transducer and activator of transcription 3)
- STAT4 (signal transducer and activator of transcription 4)
- TBX21 (T-box transcription factor 21)
- TGFB1 (transforming growth factor beta 1)
- TRA (T cell receptor alpha locus)
- TRB (T cell receptor beta locus)
- TYK2 (tyrosine kinase 2)

Set: Interleukin-12/STAT4 pathway
